cortical cytoskeleton organization (GO:0030865)
Caenorhabditis elegans, WormEnrichr library GO Biological Process GeneRIF Predicted zscore

Set type: genes predicted for the term from their co-expression with genes already linked to it

Genes (200):
pqn-20 cbd-1 cbpl-1 ZK688.5 C10G11.6 scc-1 spk-1 ptc-1 rin-1 gsp-2 plx-1 attf-3 npp-14 src-1 vbh-1 pod-1 ani-1 bet-1 hcp-1 rab-11.1 pqe-1 let-418 prp-8 unc-40 ced-3
C32D5.10 sop-3 bris-1 slmp-1 Y77E11A.7 hpo-11 afd-1 csk-1 cam-1 mbk-2 ima-3 taf-2 wee-1.3 F07C6.4 pygo-1 tres-1 cnk-1 snrp-200 zyg-9 taf-6.2 F53F8.5 nos-3 tsct-2 ssl-1 rbm-26
par-4 mig-38 snf-6 swsn-7 let-526 ubr-5 hrpu-1 coh-1 athp-1 pis-1 par-3 Y59A8B.21 unc-71 icp-1 lin-23 sam-10 lin-13 smc-3 apc-17 ntl-9 pbrm-1 R04E5.8 trr-1 cbp-1 Y71G12B.13
ama-1 arid-1 smc-4 npp-7 nhl-2 cmtr-1 mcd-1 pqn-59 W09G3.6 lin-36 cnt-2 M106.2 tbc-20 hmp-1 spt-5 rga-3 ubxn-3 efa-6 vps-50 T24B8.7 D1044.6 let-711 set-16 zfp-1 itsn-1
mel-28 lst-6 ten-1 K10C3.4 pole-1 mep-1 him-1 citk-2 F13B12.6 rict-1 mask-1 emb-5 chd-7 nmy-2 unc-34 let-502 egl-27 top-2 dgk-4 rga-4 sel-5 ppm-1.D gpb-1 maco-1 dog-1
gsox-1 tmem-131 mel-11 pqn-41 Y41D4B.4 ccr-4 fzr-1 fcho-1 kin-4 ing-3 T19B4.5 bltp-2 dip-2 npp-3 mtm-3 M03C11.3 unc-101 M04F3.5 sup-26 cye-1 C01F1.6 hmp-2 cyld-1 B0511.12 tol-1
tlk-1 Y48G1C.8 depd-5 hecd-1 swsn-1 sax-7 wnk-1 larp-1 Y53F4B.9 W04A8.6 lat-1 vab-1 npp-6 xpo-1 pipp-4P gei-4 sqv-5 sup-17 dhhc-8 M01B12.4 efn-4 wve-1 F41H10.3 hrpr-1 Y50D7A.8
cip-2A sur-2 rbc-2 pqn-87 gld-4 F33E11.3 gex-3 rabx-5 sas-1 max-2 scc-2 jmjd-2 inpp-4B pup-2 sumv-1 R10E4.11 rig-4 mtm-10 mrck-1 unc-84 ints-1 scc-3 F56C9.10 tam-1 let-765
